Gene set: DUSP12
Species: Homo sapiens
Database: Harmonizome dataset Pathway Commons Protein-Protein Interactions
Description: dual specificity phosphatase 12. The protein encoded by this gene is a member of the dual specificity protein phosphatase subfamily. These phosphatases inactivate their target kinases by dephosphorylating both the phosphoserine/threonine and phosphotyrosine residues. They negatively regulate members of the mitogen-activated protein (MAP) kinase superfamily (MAPK/ERK, SAPK/JNK, p38), which is associated with cellular proliferation and differentiation. Different members of the family of dual specificity phosphatases show distinct substrate specificities for various MAP kinases, different tissue distribution and subcellular localization, and different modes of inducibility of their expression by extracellular stimuli. This gene product is the human ortholog of the Saccharomyces cerevisiae YVH1 protein tyrosine phosphatase. It is localized predominantly in the nucleus, and is novel in that it contains, and is regulated by a zinc finger domain. [provided by RefSeq, Jul 2008] (NCBI Entrez Gene Database, 11266)
Link: http://www.ncbi.nlm.nih.gov/gene/11266
Set type: interacting protein
Association: protein-protein associations from low-throughput or high-throughput protein-protein interaction data
Measurement: association by data aggregation

Genes (9):
APP, CALCOCO2, CEP126, MBD6, NR1H2, PPP2R3B, PTN, RABAC1, UBC
